# positive regulation of calcineurin-NFAT signaling cascade (GO:0070886)

Organism: Mus musculus
Source: miEAA, GO Annotations indirect mature

microRNAs (65):
mmu-miR-22-3p mmu-miR-1894-3p mmu-miR-7068-3p mmu-miR-149-5p mmu-miR-466f-3p mmu-miR-9-5p mmu-miR-466q mmu-miR-467f mmu-miR-1843b-5p mmu-miR-29b-3p mmu-miR-7023-3p mmu-miR-181a-5p mmu-miR-19a-3p mmu-miR-5101 mmu-miR-362-3p mmu-miR-5135 mmu-miR-324-3p mmu-miR-15a-5p mmu-miR-136-5p mmu-miR-351-5p mmu-miR-3089-5p mmu-miR-133a-3p mmu-miR-499-5p mmu-miR-139-5p mmu-miR-1a-3p
mmu-miR-3090-5p mmu-miR-3082-5p mmu-miR-340-5p mmu-miR-665-3p mmu-miR-5119 mmu-miR-759 mmu-miR-124-3p mmu-miR-146a-5p mmu-miR-764-3p mmu-miR-30e-5p mmu-miR-501-5p mmu-miR-329-3p mmu-miR-362-5p mmu-miR-29a-3p mmu-miR-804 mmu-miR-298-5p mmu-miR-17-5p mmu-miR-125b-5p mmu-miR-346-3p mmu-miR-3065-5p mmu-miR-296-3p mmu-miR-669c-3p mmu-miR-382-5p mmu-miR-3108-5p mmu-miR-18a-5p
mmu-miR-7018-3p mmu-miR-34b-5p mmu-let-7b-5p mmu-miR-3074-1-3p mmu-miR-155-5p mmu-miR-539-5p mmu-miR-466i-3p mmu-miR-1195 mmu-miR-26a-5p mmu-miR-216a-5p mmu-miR-494-3p mmu-miR-129-5p mmu-miR-190a-5p mmu-miR-140-5p mmu-miR-758-3p
